Compound: PD180417
Species: Homo sapiens
Database: Probes & Drugs

Targets (6):
- CA1 (carbonic anhydrase 1): biochemical pActivity 5.45
- CA12 (carbonic anhydrase 12): biochemical pActivity 8.04
- CA14 (carbonic anhydrase 14): biochemical pActivity 7.32
- CA2 (carbonic anhydrase 2): biochemical pActivity 6.93
- CA7 (carbonic anhydrase 7): biochemical pActivity 9.11
- CA9 (carbonic anhydrase 9): biochemical pActivity 7.52
